# GATA4 (GATA binding protein 4)

Organism: Homo sapiens
Source: ChEA3 tissue library, all tissues
Content: genes co-expressed with the factor in samples of this tissue

Co-expressed genes (299):
INHA, WT1, AMHR2, TMEM26, SPG7, SERPINA5, MAGEB3, AC006116.14, GATA5, GATA6, DHH, REEP6, MYL7, MATR3, INHBB, SERPINF1, FATE1, POPDC2, MYH6, HSPB7, PKP2, MYL4, NKX2-5, HSFX2, PLEKHA7,
MMP15, RP11-415I12.2, FSHR, FHOD3, MYBPC3, PLN, SUSD3, TNNI3, IHH, CSDC2, ARHGEF33, NRK, MYOCD, CTSV, RNF215, CITED1, TBX20, AC022153.1, CES5AP1, MYL3, NEBL, CLEC18B, SMYD1, GATM, GPAA1P1,
MYOZ2, MYOM1, TNNT2, CCKBR, OBSL1, UNC45B, ANO7L1, NPPB, CSRP3, MYZAP, RP5-862P8.2, MAFF, RIMS4, SYNPO2L, HRC, LDB3, PHF24, RP11-844P9.2, HAND2, RYR2, SCN5A, SLC41A1, ANKRD1, WNT6, SNTA1,
TECRL, RHOBTB3, AC005758.1, ADCY5, APOA2, HCN4, ZDHHC8BP, MYH7, XIRP1, SLC27A6, LIMS2, SLC4A3, EXOC6B, RYK, LGR4, PPP1R12B, AMH, PRSS44P, VN1R51P, MTND5P9, RTL9, PALM2AKAP2, SORBS2, FABP3, PRSS35,
NPY6RP, WWP1, FHL2, ACTN2, ZFAND5, TNNC1, SPHKAP, BRPF3, CASQ2, MAGEB17, MAP3K15, CGNL1, LRRC10, MAMLD1, PRSS42P, SLC47A1, CCDC141, AP000349.1, AP000349.2, VWA8, ALPK2, VN1R48P, PLAC1, PPP1R13B, APOA1,
DAG1, ALPK3, CFI, GSTT2B, FOXL2, POPDC1, LAPTM4B, TBX5, NR5A1, MRAS, RBPMS2, TSPAN9, SVIL, MCC, ARMC12, HS6ST1, CTNNA3, ARHGAP42, CYP26A1, RBM24, NUDT10, ECI2, PKP4, PRKAR2B, EMILIN3,
EDA, TNNI3K, HEMK2, LAMA2, PLCL2, GJA3, SMAD6, RPS6KA6, STK36, PRDX6, CKMT2, PDHA1, TMEM167B, SEMA4G, UBXN8, HLCS, ARSL, VPS35, PDLIM5, SMPX, KRT74, B4GALNT3, MST1L, SMLR1, OBP2B,
ADPRHL1, ANKRD6, SLC52A3, P3H2, GJB1, NEDD9, HHATL, STYXL2, NAXD, SERINC5, MYH7B, NPPA, SLC25A4, BNIP3P17, BX842568.2, MYOM2, ATP2A2, CTD-2311M21.2, MOV10, PRMT9, SMARCA1, JPH2, RBBP7, ADCY6, ZCCHC24,
LRRN4, SLC39A14, MYLK3, GMFB, FZD5, CER1, CTD-2369P2.12, CHRM3, ADGRA3, SH3RF2, CHPF, ETNK2, GOT1, NOSTRIN, HSPB3, AGL, TRIM50, NMRK2, MTND5P19, LEFTY2, USP13, MAP3K1, MANEA, MST1P2, NOMO3,
FILIP1, SIPA1L2, PTGR1, MYO18B, NUDT4, OPN3, NR0B1, CACNA1C, HS2ST1, ZNF449, LAMA1, TSPYL2, KARS1P2, PWWP3B, IL11RA, CHRM2, DOK4, FGF17, UNC93A, SERPINB9, FGG, YPEL2, GRPR, PROS1, RBP1,
GNA14, COL18A1, MFAP4, HAND1, PLCXD3, TMEM245, ZFPM2, DUSP9, PRRT1, HSPG2, TRAK1, VTN, MLIP, SLC2A3, PGM5, GSTA1, CORIN, COL6A4P2, DLAT, RASL12, FZD4, PRODH2, SYCN, ITGB1BP2, A4GALT,
AC083863.5, PRDX4, TTN, CMYA5, BMP5, LAMB2, ACOT1, NYNRIN, SLC30A6, SPATA20, TCEA3, LRRTM1, POR, CORO2A, ITGA9, LMOD2, RP13-726E6.2, FAM153B, SERPING1, DMD, ZNF853, PLA2G12B, C1QTNF1, CAMSAP3
